Transcription factor: Neurod2 (neurogenic differentiation 2)
Organism: Mus musculus
Source: UniBind robust binding sites (part 1 of 3)
Method: ChIP-seq peaks with a well-placed motif match, within 1000 bases of a transcription start site; from most of the collection's experiments

Genes with a site, most supported first (6299):
Gm16041, Gm36947, Gm38033, Tbc1d8, AI597479, Tgfbrap1, ENSMUSG00000102549, Gm29358, Catip, Gm38277, Mir6346, ENSMUSG00000101224, Optc, Gm37759, Rgs8, Rxrg, Zbtb18, ENSMUSG00000102234, Dusp10, 1700056E22Rik, Rps6kc1, 4930503O07Rik, Fyn, Gm48839, Pkib,
Chst3, Tbata, Susd2, Krtap10-33, Tph2, Cpm, Gm30539, Mbd6, ENSMUSG00000092593, Naca, Bloc1s1, Selenom, Smtn, ENSMUSG00000073052, Kcnmb1, Rnf112, ENSMUSG00000085762, Arhgap44, Myh3, Borcs6, ENSMUSG00000072809, Gm22442, Rph3al, Myo18a, 5530401A14Rik,
Gdpd1, Gm11479, Gm11537, Arhgap23, Krtap16-1, Dnajc7, Nkiras2, Stat3, Bloodlinc, Fam171a2, Prr29, Btbd17, Gm11731, Birc5, Cyth1, Rbfox3, Tepsin, Ndufaf8, 5033421B08Rik, Gm47391, Pdia6, Gm47733, Gm31508, Gm34809, Mia2,
Mnat1, ENSMUSG00000102029, Gm53034, Mir667, ENSMUSG00000114138, Gm47157, ENSMUSG00000114746, ENSMUSG00000100022, Smim13, Rbm24, Glrx, ENSMUSG00000081816, Gm47158, Cdc20b, Gm47907, Sema3g, Chat, ENSMUSG00000097794, Slc18a3, Cpap, Zmym2, Shisa2, Stmn4, ENSMUSG00000115261, Trio,
ENSMUSG00000116498, ENSMUSG00000091412, Rhpn1, Gm9568, Mfng, Gm10865, Gm10863, Tef, Gm17597, Smim45, Nfam1, Prr5, Cdpf1, Mir6958, AU021063, Cbx5, Copz1, Tfap4, Gspt1, Mir1945, ENSMUSG00000115936, Fgd4, Rimbp3, Ephb3, Xxylt1,
ENSMUSG00000116793, Pigz, Gm49731, Mir6540, Tagln3, Plcxd2, Nsun3, 4930553J12Rik, Gm49614, Rcan1, Hlcs, Gm49907, ENSMUSG00000117000, ENSMUSG00000117324, Agpat4, Gm34567, Gm5091, Brpf3, ENSMUSG00000117301, ENSMUSG00000117007, Gm50222, Zbtb12, Sapcd1, Ddr1, ENSMUSG00000096425,
Mymx, Slc22a7, Mir6976, Tfeb, Tubb4a, Gm17133, Ypel5, Fam98a, Cdc42ep3, Gm17315, Rab18, Gprasp3, Pik3c3, Synpo, Ndst1, Prdx1-ps, Nedd4l, ENSMUSG00000117891, Tcf4, A330094K24Rik, Top6bl, Mrpl11, Ppp1r14b, Stip1, Tut1,
Fam111a, Atad1, Zdhhc16, Exosc1, Slf2, Poll, Dpcd, Calhm2, Gpam, ENSMUSG00000118099, Dclre1c, Stam, Stamos, Adamtsl2, Mir3089, Usp20, Plpp7, ENSMUSG00000085087, Chn1os1, Gm28640, Neurod1, Serping1, Ptprj, Slc1a2, Eif3m,
Ryr3, Cdin1, Gm13977, ENSMUSG00000086462, Ccdc9b, Zfp106, Shf, ENSMUSG00000082849, Mir1953, Fam110a, Rbm39, Gm29229, R3hdml, Gm11467, ENSMUSG00000093063, Adnp, Mir124a-3, ENSMUSG00000098051, Mir124-2hg, Bhlhe22, Actrt3, Gm12524, Gm43099, Wdr47, ENSMUSG00000097311,
Ank2, Gar1, 1700030L20Rik, Lamtor3, Gm43689, Ttll7, Chd7, Clvs1, Runx1t1, Ubap2, Il11ra1, Erp44, Invs, Slc31a2, ENSMUSG00000096713, Rgs3, Caap1, Cdcp2, Gm12802, Rab3b, Elavl4, Urod, Hectd3, Sf3a3, Phc2,
Serinc2, ENSMUSG00000077323, Gm28872, Camk2n1, Arhgef10l, Agtrap, ENSMUSG00000106269, Tmub1, ENSMUSG00000105858, ENSMUSG00000089475, Dpp6, Nop14, Grk4, Wfs1, Ppat, Paics, Gm2861, Prdm8, Coq2, Tmem119, Cabp1, Gm13838, Srrm4, Tmem120b, Mir7032,
Cdk2ap1, ENSMUSG00000104932, Gm43483, Castor2, Gm15627, Ift22, Spacdr, ENSMUSG00000106127, Get4, Radil, ENSMUSG00000097559, Gm43150, Umad1, Foxp2, Mir96, Mir183, Gm14532, Akr1b1, Dennd2a, Nfe2l3, Abcg2, Gm44418, ENSMUSG00000045095, Arl6ip5, ENSMUSG00000084547,
Gm20696, Eif4e3, Lmcd1, Tamm41, Cacna1c, Lrtm2, Gm44124, Mical3, Tpi1, 5330439B14Rik, Gm15763, Gm15780, Ssc5d, Pnma8b, Mir343, Mir7046, Megf8, Dll3, Nphs1, Kirrel2, Lgi4, Gm29296, ENSMUSG00000087989, Gm45213, Gm45080,
Rccd1, ENSMUSG00000108861, Gm44724, Tsku, Gm15635, Apbb1, Zbed5-ps, Gm34225, Gm45236, Gga2, Sbk1, Prss36, Fam53b, Mir210, Krtap5-20, ENSMUSG00000089731, Mrgpre, Gm44910, Gm38414, Pcm1, Gmip, ENSMUSG00000080058, Gm45823, ENSMUSG00000110534, Got2,
Gm10631, Pla2g15, Nob1, A330074K22Rik, Gm26971, Cbfa2t3, Gm45746, Hyls1, Pate2, Poglut3, ENSMUSG00000087801, Stra6, Gm34105, Gm47350, Gnb5, ENSMUSG00000065037, C920006O11Rik, Gm37195, ENSMUSG00000046995, Pcbp4, Gm28959, Inka1, Nono, Sh3kbp1, Xkr4,
Rb1cc1, ENSMUSG00000090031, St18, Pcmtd1, ENSMUSG00000079671, Gm38223, Paqr8, Bag2, Dst, Gm38049, Eif5b, Txndc9, Mrps9, Hecw2, ENSMUSG00000087022, Nbeal1, Rpe, Tmem169, Pecr, Igfbp2, Rnf25, Stk36, Mir375, Abcb6, Tuba4a,
Gm28294, Gigyf2, Ngef, Neu2, ENSMUSG00000100781, Ano7, Septin2, Hdlbp, Sept2, Thsd7b, Lemd1, Tmcc2, Dstyk, Plekha6, ENSMUSG00000116158, Cacna1s, B3galt2, Cdc73, Glrx2, Rnasel, C230024C17Rik, Adamts4, Usp21, Usf1, Alyref2,
ENSMUSG00000091993, ENSMUSG00000094668, Fmn2, Cep170, Fbxo28, Disp1, Ush2a, Kctd3, ENSMUSG00000104464, A730013G03Rik, Sertad4, Ppil4, Ginm1, Adgb, Abracl, Map3k5, ENSMUSG00000111447, Amd1, Bend3, Ascc3, Hsf2, 4930467K11Rik, Fabp7, Ddit4, Spock2,
Atoh7, Zwint, Specc1l, Gm35721, Krtap10-30, Krtap10-34, Krtap10-31, Palm, Gm48495, Thop1, Matk, ENSMUSG00000112110, Zfp938, Gm37908, 1700113H08Rik, Tmcc3, Plxnc1, Cradd, Gm34574, Nap1l1, Tbc1d30, Mon2, Shmt2, Esyt1, Gm29585,
Rab5b, Rnf185, 8430429K09Rik, Xbp1, Sertad2, ENSMUSG00000032985, Eml6, Nsg2, Fbxw11, Pank3, Wwc1, G3bp1, Zfp692, Trim11, 2310058D17Rik, Snap47, Jmjd4, Mprip, Med9, Med9os, Mir6921, Mfap4, Mapk7, Adora2b, Dnah9,
Gm12296, Stx8, Cfap52, Rnf222, Dnah2, Dlg4, Camta2, Zfp3, Ube2g1, Nxn, Nufip2, Cryba1, Rab34, C030013C21Rik, Synrg, Ggnbp2, Med13, Mks1, Vezf1, Nme2, Spag9, Rsad1, Slc35b1, Gm29477, Psmd3,
ENSMUSG00000085955, Igfbp4, Krtap9-5, Klhl11, Acly, Dusp3, Cfap97d1, Tmem101, Ubtf, ENSMUSG00000084375, ENSMUSG00000086162, Limd2, Snord104, Gm22711, ENSMUSG00000105884, Rgs9, Prkar1a, ENSMUSG00000078251, 1700092K14Rik, Cdr2l, Nup85, Aanat, Mfsd11, Srsf2, Gm16045,
Pgs1, Gm11752, Ncoa1, Gm31938, Gm4166, Pxdn, Hbp1, Nrcam, Nova1, Gm47454, 9330151L19Rik, Gm49383, Dhrs7, Akap5, Tmem229b, Actn1, Gm47766, Dcaf5, Dcaf4, ENSMUSG00000113776, Gm15745, Gstz1, Pomt2, Gm16084, Wdr20,
Zbtb42, Ncapg2, D430020J02Rik, Trim27, ENSMUSG00000081576, H4c9, H3c6, Tubb2b, Gm48756, Gcnt2, ENSMUSG00000114662, Gm47781, Gm47523, Tpmt, Kdm1b, ENSMUSG00000114959, Gm48623, Gm31188, 4930526F13Rik, Cdk20, ENSMUSG00000113696, Med10, Gm47902, Clptm1l, Gpr150,
Arb2a, ENSMUSG00000114379, Gm17750, ENSMUSG00000089940, Arsb, Gm47210, F2r, Iqgap2, Gfm2, Nsa2, Gm37425, Gm47550, ENSMUSG00000097828, ENSMUSG00000103545, Nnt, ENSMUSG00000116207, Cadps, Nid2, A430057M04Rik, 4930572O13Rik, Arhgef3, Gm49616, Galnt15, Drgx, Fermt2,
Cnih1, Gm48933, Ppp1r3e, Jph4, Ipo4, Gm25614, Kif13b, Ebf2, ENSMUSG00000093744, Diaph3, Slain1, ENSMUSG00000093192, Tmtc4, Itgbl1, ENSMUSG00000115441, Cdh12, ENSMUSG00000097452, ENSMUSG00000089072, Utp23, Deptor, Gm9920, ENSMUSG00000101568, Ntaq1, Gm48947, Gm20740,
ENSMUSG00000093695, Ly6e, Gm15945, Mafa, Gfus, Tonsl, Arhgap39, 1110038F14Rik, Rbfox2, ENSMUSG00000116413, Myh9, C1qtnf6, ENSMUSG00000116125, Xrcc6, Ccdc134, Cenpm, Septin3, Mir3080, Wnt7b, Creld2, Alg12, Pim3, Rabl2, Rapgef3, Asb8,
Wnt10b, Fmnl3, Gm49499, Slc61a1, Carhsp1, Litaf, Ercc4, Gm49595, Thap7, Gm49785, Gm16618, Clcn2, 2510009E07Rik, Tmem41a, 4632428C04Rik, Gm536, Ncbp2, Ncbp2as2, Muc20, Gap43, Cfap44, Atg3, Slc35a5, 1700116B05Rik, Tbc1d23,
Robo2, Jam2, Gm15966, ENSMUSG00000116947, Vps26c, Pde10a, 6530411M01Rik, Gm49959, Zfp51, Gm49691, Zfp983, ENSMUSG00000117070, ENSMUSG00000117488, Pkd1, Hmga1, Gm49774, Taf11, Anks1, Tcp11, Gm50238, Slc37a1, ENSMUSG00000118295, ENSMUSG00000013562, Zfp811, Gm26693,
Rab11b, B3galt4, Ier3, Ppp1r18, Ptk7, ENSMUSG00000021545, A730006G06Rik, ENSMUSG00000117009, ENSMUSG00000102212, Sema6b, Dpp9, Ptprs, Micos13, Ralbp1, Myl12b, Rpl21-ps7, Ttc7, 4833418N02Rik, Calm2, ENSMUSG00000117414, ENSMUSG00000117351, Arhgap12, Esco1, Riok3, Mapre2,
Lrrtm2, Tcerg1, Gpr151, Dpysl3, Jakmip2, Mcc, A930012L18Rik, Kcnn2, ENSMUSG00000098284, Dmxl1, 2210409D07Rik, Rps14, Arhgef37, Pcyox1l, ENSMUSG00000114210, Socs6, Pitpnm1, Rps6kb2, Pcx, Sptbn2, Rbm14, Gm21992, Mus81, ENSMUSG00000117966, Fam89b,
Syvn1, Vps51, Ppp2r5b, Prdx5, Trmt112, Cox8a, Rtn3, Bscl2, Gng3, Lrrc10b, Prpf19, Psat1, Plpp6, Spata6l, Rpl31-ps20, Dntt, Slit1, ENSMUSG00000088220, Hps1, Gm16244, Gm47938, Gm26644, Gm50339, Ablim1, Eif3a,
Frmd4a, Gm37975, Rsu1, Gm13270, Dnajc1, Yme1l1, Mastl, Ndor1, Tmem203, Sapcd2, Paxx, Dnlz, ENSMUSG00000086779, Surf6, Slc2a6, Ntng2, 6530402F18Rik, Med27, Miga2, Fpgs, Angptl2, Dab2ip, ENSMUSG00000087187, Gm27197, Lypd6,
Scn3a, Csrnp3, ENSMUSG00000064263, Pde1a, Nckap1, Mapk8ip1, Lmo2, G630016G05Rik, ENSMUSG00000086328, ENSMUSG00000099470, Bmf, Vps18, Stard9, Trp53bp1, Map1a, Gm14978, Pdia3, Catsper2, Spg11, Sema6d, Galk2, Kcnip3, Mir6973b, Chgb, ENSMUSG00000085709,
Pak5, Ankef1, Tasp1, Smim26, ENSMUSG00000001768, Kiz, Id1, Mapre1, E2f1, a, Gss, ENSMUSG00000085010, ENSMUSG00000088226, Zmynd8, ENSMUSG00000087648, ENSMUSG00000080415, Mc3r, Gnas, Taf4, 4921531C22Rik, Arfgap1, Tpd52l2, ENSMUSG00000103698, Fabp5, Ndufb5,
Mrpl47, Gm42695, Mccc1, Mccc1os, Gm30074, Miso1, Schip1, Serpini1, Pdcd10, Tmem131l, Ubqln4, Lamtor2, Thbs3, Krtcap2, Trim46, Ivl, Them5, Gabpb2, Gm16740, Golph3l, Gm42671, H4c14, Gm38227, Lix1l, Gphr,
Gja5, A230001M10Rik, Bcas2, Olfml3, Prmt6, Ndst4, Gm28543, Mcub, Ube2d3, 4930539J05Rik, Bmpr1b, Lmo4, ENSMUSG00000086708, Penk, ENSMUSG00000085996, Triqk, Nkain3, Gm12368, ENSMUSG00000094959, ENSMUSG00000095871, Mir5123, Rpp25l, Atp8b5, Glipr2, Fbxo10,
Slc25a51, ENSMUSG00000085876, Alg2, Sec61b, Frrs1l, Hsdl2, Snx30, Kdm4c, ENSMUSG00000085482, Ptprd, Elavl2, Sgip1, Gm37253, Ndc1, ENSMUSG00000083783, ENSMUSG00000088014, Ttc39aos1, Cmpk1, Gm24045, Gm12997, Btbd19, Rnf220, 1700021L23Rik, ENSMUSG00000084757, Yrdc,
1110065P20Rik, Zfp362, Trim62, Nhsl3, Ahdc1, ENSMUSG00000083241, Tent5b, Hmgn2, Ephb2, C1qa, Rap1gap, Pink1, ENSMUSG00000098364, Gm26226, Gm13031, Mad2l2, Pex10, Akap9, ENSMUSG00000086769, Insig1, Gm26608, Zfp513, Mxd4, Gm40318, Mrfap1,
Clnk, Ccdc149, Tbc1d1, Shisa3, ENSMUSG00000106947, Atp10d, Usp46, Gm43594, ENSMUSG00000106611, Uba6, Ythdc1, Rufy3, Septin11, Gm43173, Btbd8, Zfp605, Mir7026, Crybb1, Gm43094, Gm43353, Mir7229, Gm42797, ENSMUSG00000081282, Gm42854, Gm43413,
Rhof, Gm38102, Gm37939, Rimbp2, Clip2, Gm42884, Tbl2, Baz1b, Fbxo24, Cox19, Bhlha15, Tecpr1, Gm43267, Tex26, Gm15997, Hsph1, ENSMUSG00000097321, Thsd7a, 2210408F21Rik, Podxl, Gm43154, Exoc4, Ptn, Mrps33, 2010310C07Rik,
Osbpl3, ENSMUSG00000086946, Scrn1, Neurod6, Gm25726, Herc3, Rpia, Chmp3, ENSMUSG00000107406, Ctnna2, Tacr1, Rtkn, Tet3, B230319C09Rik, Cyp26b1, Nup210, Gm45217, Prickle2, Ppp4r2, Cntn4, Cpne9, Prrt3, Emc3, Fancd2, Atp2b2,
ENSMUSG00000107411, Tsen2, Mir7660, Rpl32, Snora7a, Gm5317, Cd9, ENSMUSG00000101162, Ntf3, Rad51ap1, Ferry3, Itfg2, Ddx47, Atf7ip, Gm44140, Ergic2, 4732416N19Rik, Tmtc1, Cacng7, Rdh13, Zfp110, Pnma8a, Qpctl, Snrpd2, Eml2,
Numbl, ENSMUSG00000084974, Sertad3, 2310022A10Rik, Zfp607b, Ifnl2, Kmt2b, Mir3569, Chst8, A230077H06Rik, Fuz, Irf3, Tead2, ENSMUSG00000003271, Gm45486, ENSMUSG00000109624, Gm38059, ENSMUSG00000109329, ENSMUSG00000108778, Akap13, Abhd2, Gm45168, Homer2, Tmem126b, Pgm2l1,
Gm34821, Xntrpc, Rnf121, Xndc1, Eif4g2, Tead1, Prkcb, Gm44749, Ypel3, ENSMUSG00000055323, Zfp553, Fbxl19, Inpp5f, Gm43580, Cpxm2, Gm15677, Tmem80, Deaf1, Brsk2, ENSMUSG00000090455, LTO1, Bc1, Stxbp2, Arhgef7, Upf3a,
Slc25a15, 1810012K16Rik, Golga7, Gm45412, ENSMUSG00000053979, Nsd3, ENSMUSG00000110351, Gm4889, Sorbs2, Gm8575, Stox2, ENSMUSG00000109697, Kxd1, Abhd8, Zfp882, Cherp, Tmem38a, Smim7, Smarca5, Gm27207, Chd9, Gm45640, Rbl2, Bbs2, Nup93,
Usb1, Zfp319, A330008L17Rik, Maf, Mlycd, Map1lc3b, Acsf3, Gm39271, ENSMUSG00000110498, Sesn3, Zfp846, Qtrt1, Gm16853, Smarca4, Dock6, Elof1, Adamts8, Gm47785, Pus3, Slc37a2, Gm48081, Robo3, Tbrg1, ENSMUSG00000111726, Mpzl3,
Gm48840, 4833428L15Rik, ENSMUSG00000096202, Usp28, Gm47887, Man2c1, Man2c1os, Neil1, Csk, Thsd4, Aagab, Iqch, Tcf12, Ccpg1, Pierce2, Slc17a5, Ibtk, ENSMUSG00000103715, Tmed3, Slc9a9, Gm37805, Spsb4, Il20rb, ENSMUSG00000099491, Uba5,
Acad11, Gm29208, Manf, ENSMUSG00000090207, Gm17118, Zmynd10, Ndufaf3, ENSMUSG00000103103, Mir191, Clasp2, Stt3b, ENSMUSG00000084608, Gm47092, Zbtb47, ENSMUSG00000097820, Zfp105, Porcn, Mospd1, Mecp2, F8, Fundc2, Arhgef9, Efnb1, Gm14808, Nap1l2,
Sh3bgrl, Pabpc5, Slc25a53, Ripply1, Mrpl15, ENSMUSG00000097797, Rrs1, Snhg6, Gm38005, Slco5a1, Zfp451, Mir5103, ENSMUSG00000102336, Arhgef4, Smim39, 1110002O04Rik, Uggt1, Arid5a, Actr1b, Mgat4a, Gm16152, Il1r2, Slc67a2, ENSMUSG00000097063, Nck2,
Gm18303, Gm37535, Gls, Gm36955, Pgap1, 4930444A19Rik, Mob4, Mars2, Plcl1, Gm37382, Maip1, Tyw5, Stradb, Trak2, Gm973, Raph1, Gm11587, ENSMUSG00000086836, Map2, Lancl1, Gm29113, Fn1, Apol7d, 4933417E11Rik, Marchf4,
Gm37503, Pnkd, Cdk5r2, Asic4, Obsl1, Gm816, Gm28387, Rnf228, Sgpp2, Nyap2, Gm36999, Mir6353, Mir5126, Spata3, Dgkd, Gm19582, Dnajb3, Gm38130, ENSMUSG00000098368, Prlh, Lrrfip1, Erfe, Hes6, Gm28382, Otos,
Kif1a, Gm28536, Thap4, St8sia4, ENSMUSG00000096085, Gm29461, Serpinb8, Gm37934, Gm28882, Ddx18, ENSMUSG00000101015, Nckap5, Cxcr4, Nfasc, Gm15851, Gm38140, Ppp1r12b, Rnpep, Ipo9, Gm37333, Csrp1, Tnnt2, Tmem9, Ascl5, Camsap2,
Gm37799, Lhx9, Rgs13, Gm37749, Gm29188, Apobec4, Gm9530, Ier5, Abl2, Sec16b, Gm38256, Gpr161, Pou2f1, ENSMUSG00000091393, Uck2, ENSMUSG00000102909, Nuf2, Nhlh1, Dusp23, Or10z1, Sdccag8, ENSMUSG00000093132, Gm15423, Akt3, Gm26801,
ENSMUSG00000101746, Hnrnpu, H3f3a, H3f3aos, Pycr2, Ephx1, Cnih3, ENSMUSG00000102276, Gm37542, ENSMUSG00000094807, Aida, Brox, Gm37223, 9630028B13Rik, Gm38155, Gm37178, Kcnk2, ENSMUSG00000104507, Gm37095, ENSMUSG00000103964, Gm10516, Gm37055, Syt14, Plxna2, A330023F24Rik,
Cr1l, Zbtb2, Stxbp5, ENSMUSG00000112146, ENSMUSG00000089023, Plagl1, Zc2hc1b, Hivep2, Gm48843, Gm20125, Arg1, ENSMUSG00000112758, ENSMUSG00000089048, ENSMUSG00000112803, ENSMUSG00000111950, Tpd52l1, Nkain2, Gm18252, ENSMUSG00000046463, Fig4, Ak9, Cd164, Ostm1, Sec63, Sobp,
9030612E09Rik, Pdss2, Gm47857, Gm47433, Grik2, Tbc1d32, ENSMUSG00000112327, Lims1, Gm23223, P4ha1, Mcu, ENSMUSG00000071280, ENSMUSG00000077090, Psap, Vsir, Rpl27a-ps1, ENSMUSG00000112058, Gm28139, 1110002J07Rik, Gm26576, Egr2, Rtkn2, Ank3, Ccdc6, ENSMUSG00000112273,
Bicc1, Ube2d1, Cisd1, Rsph14, Lrrc75b, Smarcb1, Gm16220, Slc19a1, Krtap10-28, Krtap12-20, ENSMUSG00000112864, Krtap10-21, Krtap10-22, Krtap10-26, Krtap10-23, Krtap10-25, Krtap10-29, Krtap10-27, Krtap10-20, Krtap10-4, Krtap10-10, Krtap10-35, Krtap10-24, Aire, Hacl2,
Tektl1, C2cd4c, Ptbp1, E130317F20Rik, Tmem259, Atp5f1d, Gm15124, Gm15123, Mbd3, Eef2, Fzr1, Dohh, Mir1191b, Nfic, Gna11, Tle5, BC024063, Hcfc2, Chst11, ENSMUSG00000112084, 1500009L16Rik, Ric8b, Fbxo7, ENSMUSG00000097692, Hsp90b1,
Ttc41, ENSMUSG00000092686, Gnptab, Ano4, Gm47591, Gm47592, Gm47081, Gm48126, Gm16155, Tmcc3os, Gm48874, Gm47719, Gm47718, Eea1, Atp2b1, Gm48085, Gm18409, Cep290, Tmtc3, Slc6a15, Lin7a, Syt1, ENSMUSG00000105768, Nav3, E2f7,
Osbpl8, Best3, Lrrc10, Dyrk2, ENSMUSG00000112716, Lemd3, Sros1, Ppm1h, Mir8104, Gm47801, Slc16a7, Gm47862, Gm47972, Tsfm, Cdk4, Kif5a, Baz2a, Spryd4, Cs, Gm26347, Smarcc2, Erbb3, Ikzf4, Gm26876, Dnajc14,
Gdf11, Rdh5, ENSMUSG00000087111, Limk2, Tcn2, Nefh, Ap1b1, Polm, ENSMUSG00000086839, Purb, Vwc2, Zpbp, Plek, Cnrip1, Cep68, ENSMUSG00000077621, Xpo1, Papolg, ENSMUSG00000084769, Sptbn1, Gm8098, Chac2, 4930524B15Rik, Kcnip1, Fbll1,
Pwwp2a, Trim7, Zfp62, Rufy1, Adamts2, ENSMUSG00000085564, Phykpl, Gm39822, Cdc42se2, Lyrm7, ENSMUSG00000088222, Rnf187, Rasd1, Drg2, Flii, Mief2, Mir5100, Natd1, B9d1, ENSMUSG00000060808, Akap10, Specc1, ENSMUSG00000085532, Gm12290, Gas7,
Gsg1l2, Rnf227, Cyb5d1, Naa38, Atp1b2, Plscr3, Arrb2, Med11, ENSMUSG00000085230, ENSMUSG00000085528, Spns2, Mettl16, Tlcd3a, Blmh, Ssh2, Tlcd1, Spag5, Sebox, Ift20, Tnfaip1, Ksr1, Gm25867, Rhot1, Ap2b1, Dhrs11,
4930502E09Rik, Ppm1d, Bcas3, Brip1, Brip1os, ENSMUSG00000088230, Tubd1, Rps6kb1, Ska2, Prr11, Trim37, Gm11491, ENSMUSG00000096205, ENSMUSG00000018378, ENSMUSG00000108634, Ccdc182, Gm15893, Akap1, Coil, Nme1, Nme1-nme2, Ankrd40, Xylt2, Gm11542, Gm11541,
Spop, Ngfr, Nfe2l1, Gm11532, Socs7, Srcin1, Cwc25, ENSMUSG00000084457, Neurod2, Ormdl3, Lrrc3c, A830036E02Rik, Krtap1-4, Krtap1-3, Krtap9-3, Krtap2-22, Krtap2-21, Krtap4-1, Krtap4-2, Krtap4-7, Krtap4-24, Krtap4-25, Krtap4-6, Gm52959, Gm52961,
Gm52962, Gm14193, Gm14180, Gm52963, Krtap4-22, Krtap4-8, Krtap4-9, Krtap4-13, Krtap4-26, Krtap4-16, Krtap9-21, Krtap9-20, Krtap9-1, Krtap9-22, Gm11566, Krtap29-1, Gm12348, P3h4, Mir6928, Mlx, Vat1, ENSMUSG00000085594, ENSMUSG00000087216, Atxn7l3, ENSMUSG00000086283,
Plekhm1, Lyzl6, Gm11642, Mapt, Mettl2, Map3k3, Smarcd2, Psmd12, Gm11656, Wipi1, ENSMUSG00000087393, ENSMUSG00000075437, Slc39a11, Sstr2, Cog1, Sdk2, Dnai2, Nat9, Slc38a12, Grb2, Myo15b, H3f3b, Zacn-ps, Prpsap1, Cygb,
Mgat5b, Gm11734, ENSMUSG00000054418, Tmc6, Tmc8, Cep295nl, Timp2, ENSMUSG00000086929, Mafg, Fn3k, Rab10os, Kif3c, Klhl29, 2810032G03Rik, Ttc32, ENSMUSG00000097627, Nbas, Lratd1, Ntsr2, Kcnf1, Gm49330, Cpsf3, ENSMUSG00000062352, Ywhaq, Gm4419,
Cys1, Rrm2, Id2, Cmpk2, Gm47860, Sox11, ENSMUSG00000113616, Adi1, Eipr1, Gm31333, Myt1l, 4933406C10Rik, ENSMUSG00000089043, ENSMUSG00000113343, Arl4a, Arl4aos, Ifrd1, Gm7008, Mir1938, Lrrn3, Pnpla8, Gm47096, Gm48182, Strn3, Ap4s1,
Hectd1, Npas3, Egln3, Brms1l, Sstr1, Fkbp3, Fancm, Gm47870, Klhdc1, Atl1, Map4k5, Trim9, ENSMUSG00000112945, Lrrc9, Hif1a, Sertad4b-ps, Kcnh5, Fntb, Churc1, Rad51b, Gm5654, Gm47765, Susd6, Gm47941, Srsf5,
ENSMUSG00000112880, Smoc1, Map3k9, ENSMUSG00000113303, Pcnx1, Rgs6, Gm47748, Riox1, Gm26571, Gm17193, Ylpm1, Mlh3, Tmed10, Gm47819, Fos, Tgfb3, Gm48008, Esrrb, Tmed8, Samd15, ENSMUSG00000086689, Spata7, 3300002A11Rik, Gm26839, Ttc7b,
Cpsf2, Ndufb1, Unc79, ENSMUSG00000105998, Asb2, Syne3, Gm47648, Glrx5, ENSMUSG00000113722, Tunar, Evl, Gm16596, Meg3, Mir3072, Gm9661, Tecpr2, Cinp, Mark3, 2810029C07Rik, Ckb, ENSMUSG00000113926, Gm38123, Tmem179, Adss1, Pacs2,
Tex22, Crip2, Rapgef5, Gm47514, Gm48257, Gm48375, Rpl10a-ps2, Larp4b, Gm48890, Lyst, Gng4, Gm47882, Tbce, Hecw1, Gm30893, Trgv7, ENSMUSG00000113313, H2ac13, H2bc13, ENSMUSG00000105014, H4c18, ENSMUSG00000106440, C230035I16Rik, H3c7, H4c3,
Carmil1, Ripor2, Acot13, Tdp2, D130043K22Rik, Gm34639, Uqcrfs1, Foxf2, 1700018A04Rik, Wrnip1, Psmg4, Fam217a, Gm48708, Gm48706, Fars2, ENSMUSG00000114708, ENSMUSG00000114525, ENSMUSG00000114491, Gm47039, Elovl2, Phactr1, Tbc1d7, Gm33630, ENSMUSG00000097375, Gm37238,
Ninj1, Tes3-ps, Gadd45g, ENSMUSG00000113737, Nfil3, ENSMUSG00000113982, Unc5a, Nsd1, Mxd3, Slc25a48, Gm48176, Mir874, Klhl3, Idnk, Gm48295, Gkap1, Gm47423, ENSMUSG00000114437, Isca1, ENSMUSG00000089875, Gas1, Dapk1, Gm47602, Zfp369, Ptdss1,
Mterf3, Ice1, ENSMUSG00000113952, Ndufs6, Mrpl36, Lpcat1, Mctp1, Gm8185, Nr2f1, ENSMUSG00000114639, ENSMUSG00000089827, ENSMUSG00000050334, Ccnh, Hapln1, A630019I02Rik, Lhfpl2, Scamp1, Gm48730, Poc5, Hmgcr, 5330416C01Rik, Tmem171, Ptcd2, Mrps27, Map1b,
Mccc2, Pik3r1, Gm47007, AI197445, Pde4d, Gpbp1, Map3k1, Slc38a9, Ccno, Cspg4b, Isl1, Fgf10, ENSMUSG00000086709, Kctd6, Gm5087, Synpr, ENSMUSG00000084722, ENSMUSG00000093814, Gm48283, Gng2, Mrps16, Cfap70, Ppp3cb, 1810062O18Rik, Chchd1,
ENSMUSG00000097577, Ap3m1, Adk, Comtd1, Gm10248, ENSMUSG00000048628, ENSMUSG00000089887, Gm18398, Cacna2d3, Bap1, Phf7, Ankrd28, Gm23946, Ghitm, Gm49302, LOC118568148, Ttc5, Gm49076, Zfp219, Gm49086, Hnrnpc, Tox4, Rab2b, Lrp10, ENSMUSG00000115767,
Slc7a8, Slc22a17, Efs, ENSMUSG00000093452, Gm23596, Gm15932, Il17d, Eef1akmt1, 1700039M10Rik, Xpo4, Micu2, ENSMUSG00000097303, ENSMUSG00000021983, Spata13, Tnfrsf19, Dleu2, ENSMUSG00000097997, ENSMUSG00000098626, Dleu7, Gucy1b2, Gm17941, Fdft1, Msra, Mir3078, Bnip3l,
Ppp2r2a, Itm2b, Esd, Gm18368, ENSMUSG00000097927, Gm23278, Dach1, 1700087I21Rik, Pou4f1, Ndfip2, 4930449E01Rik, Slitrk1, Slitrk5, Gpr180, ENSMUSG00000097903, ENSMUSG00000100585, Pcca, Nalcn, Rimoc1, Gm2093, Plcxd3, Nadk2, Rai14, ENSMUSG00000088133, Gm38234,
Myo10, Erich5, Rgs22, Ankrd46, Ywhaz, Gm16137, ENSMUSG00000084316, Klf10, Azin1, Gm49077, Baalc, Slc25a32, Dcaf13, Dpys, Gm49438, Eny2, Nudcd1, Sybu, Ndufb9, Tatdn1, Mtss1, Gm36677, Trib1, ENSMUSG00000097493, Myc,
ENSMUSG00000099295, ENSMUSG00000115784, Dnaaf11, Tmem71, Fam135b, Peg13, Ptk2, Gm49066, Gpr20, ENSMUSG00000116256, Adgrb1, ENSMUSG00000093340, Arc, Ly6h, Zc3h3, Gsdmd, Eef1d, Tigd5, Zfp707, ENSMUSG00000116120, Ccdc166, Sack1h, Scrib, Puf60, Gpaa1,
Cpsf1, Kifc2, Zftraf1, Lrrc14, Recql4, Zfp647, Eif3d, Pvalb, Sstr3, Gga1, ENSMUSG00000084864, Pdxp, Gm49552, Kdelr3, Nptxr, Cbx7, Grap2, Mchr1, Pmm1, Desi1, Mpped1, Mir1249, 5031439G07Rik, Siral2, Fbln1
